metal resistance: increased (cadmium(2+))
Saccharomyces cerevisiae S288C, Saccharomyces Genome Database phenotype annotations

Parent terms: is a metal resistance: increased

Genes whose perturbation gives this phenotype (46):
- YOL075C (uncharacterized protein): null, classical genetics, resistant to CdCl2 PMID:18394190
- MRP17 (mitochondrial 37S ribosomal protein bS6m MRP17): null, classical genetics, resistant to CdCl2 PMID:18394190
- SIF2 (Sif2p): null, classical genetics, resistant to CdCl2 PMID:18394190
- GEX1 (glutathione exchanger): overexpression, classical genetics PMID:21490148
- CUZ1 (Cuz1p): null, classical genetics, resistant to CdCl2 PMID:18394190
- UBR2 (putative ubiquitin-protein ligase UBR2): null, classical genetics PMID:21931558
- IRC5 (putative ATPase): null, classical genetics, resistant to CdCl2 PMID:18394190
- RIM13 (Rim13p): null, classical genetics, resistant to CdCl2 PMID:18394190
- CGI121 (Cgi121p): null, classical genetics, resistant to CdCl2 PMID:18394190
- TAT1 (amino acid transporter TAT1): null, classical genetics, resistant to CdCl2 PMID:18394190
- RIM101 (alkaline-responsive transcriptional regulator RIM101): null, classical genetics, resistant to CdCl2 PMID:18394190
- PRE9 (proteasome core particle subunit alpha 3): null, classical genetics, resistant to CdCl2 PMID:18394190
- ATX1 (copper metallochaperone ATX1): null, classical genetics PMID:22009569
- MSR1 (arginine--tRNA ligase MSR1): null, classical genetics, resistant to CdCl2 PMID:18394190
- AKL1 (serine/threonine protein kinase AKL1): null, classical genetics, resistant to CdCl2 PMID:18394190
- NRG1 (transcriptional regulator NRG1): overexpression, classical genetics, increased resistance to CdCl2 PMID:18394190
- FIT3 (Fit3p): overexpression, classical genetics, cadmium dichloride (75μM), increased PMID:38911977
- URC2 (Urc2p): overexpression, classical genetics PMID:19652468
- CUB1 (Cub1p): null, classical genetics, resistant to CdCl2 PMID:18394190
- RIM21 (Rim21p): null, classical genetics, resistant to CdCl2 PMID:18394190
- ERP2 (Erp2p): null, classical genetics, resistant to CdCl2 PMID:18394190
- ECM1 (Ecm1p): null, classical genetics, resistant to CdCl2 PMID:18394190
- YLR001C (uncharacterized protein): null, classical genetics, resistant to CdCl2 PMID:18394190
- SMF1 (divalent metal ion transporter SMF1): null, classical genetics, resistant to CdCl2 PMID:18394190
- ADF1 (Adf1p): null, classical genetics, resistant to CdCl2 PMID:18394190
- YPK9 (putative acid anhydride hydrolase): overexpression, classical genetics, increased growth rate and yield of biomass relative to wt; similar results in both BY4742 and FY4 ba PMID:32954262
- ZRT3 (Zn(2+) transporter ZRT3): null, classical genetics, resistant to CdCl2 PMID:18394190
- SMF2 (divalent metal ion transporter SMF2): null, classical genetics, resistant to CdCl2 PMID:18394190
- VTC4 (Vtc4p): null, classical genetics, resistant to CdCl2 PMID:18394190; null, classical genetics PMID:34070801
- AIP1 (Aip1p): null, classical genetics, resistant to CdCl2 PMID:18394190
- MET4 (Met4p): activation, classical genetics, cadmium dichloride (600μM), increased tolerance to cadmium on rich media PMID:42599676
- KAP122 (Kap122p): null, classical genetics, resistant to CdCl2 PMID:18394190
- VTC5 (Vtc5p): null, classical genetics, resistant to CdCl2 PMID:18394190
- STB5 (Stb5p): null, classical genetics, resistant to CdCl2 PMID:18394190
- SHB17 (sedoheptulose-bisphosphatase): null, classical genetics, resistant to CdCl2 PMID:18394190
- CHS5 (Chs5p): null, classical genetics, resistant to CdCl2 PMID:18394190
- YGR122W (uncharacterized protein): null, classical genetics, resistant to CdCl2 PMID:18394190
- PCS60 (Pcs60p): null, classical genetics, resistant to CdCl2 PMID:18394190
- RIM9 (Rim9p): null, classical genetics, resistant to CdCl2 PMID:18394190
- DFG16 (Dfg16p): null, classical genetics, resistant to CdCl2 PMID:18394190
- MMS4 (Mms4p): null, classical genetics, resistant to CdCl2 PMID:18394190
- YCG1 (condensin subunit YCG1): overexpression, classical genetics PMID:19652468
- MUB1 (MYND-type zinc finger protein MUB1): null, classical genetics PMID:21931558
- FET4 (Fet4p): null, classical genetics, resistant to CdCl2 PMID:18394190
- RIM20 (Rim20p): null, classical genetics, resistant to CdCl2 PMID:18394190
- RIM8 (Rim8p): null, classical genetics, resistant to CdCl2 PMID:18394190
